Organism: Saccharomyces cerevisiae S288C
Source: Alliance of Genome Resources disease annotations
Evidence codes: IEA electronic annotation

Associated genes (1):
- RPC34 (DNA-directed RNA polymerase III subunit C34): implicated via orthology, IEA based on POLR3F (Hsa)

Disease: immunodeficiency 101
A primary immunodeficiency disease that is characterized by reactivation of varicella zoster virus (VZV) infection in adulthood after primary childhood infection with VZV and that has material basis in heterozygous mutation in the POLR3F gene on chromosome 20p11.
Identifier: DOID:0061071
Synonyms: IMD101; immunodeficiency 101 varicella zoster virus-specific
Parent terms: is a autosomal dominant disease; is a primary immunodeficiency disease
